Organism: Xenopus laevis
Source: Alliance of Genome Resources disease annotations
Evidence codes: IEA electronic annotation

Associated genes (1):
- tbce.L (tubulin folding cofactor E L homeolog): implicated via orthology, IEA based on TBCE (Hsa)

Disease: Kenny-Caffey syndrome type 1
A Kenny-Caffey syndrome that has material basis in homozygous or compound heterozygous mutation in the TBCE gene, encoding tubulin-specific chaperone E, on chromosome 1q42.
Identifier: DOID:0080722
Synonyms: KCS1; Kenny-Caffey syndrome, autosomal recessive; Kenny-Caffey syndrome, autosomal recessive form; Kenny-Caffey syndrome, type I
Parent terms: is a autosomal recessive disease; is a Kenny-Caffey syndrome
